microRNA set: Acute Pain
Species: Mus musculus
Database: miEAA, MNDR mature

microRNAs (18):
- mmu-miR-150-5p
- mmu-miR-138-1-3p
- mmu-miR-155-5p
- mmu-miR-497a-3p
- mmu-miR-185-5p
- mmu-miR-9-5p
- mmu-miR-382-5p
- mmu-miR-138-5p
- mmu-miR-139-3p
- mmu-miR-451a
- mmu-miR-497a-5p
- mmu-miR-26a-5p
- mmu-miR-135a-5p
- mmu-miR-497b
- mmu-miR-223-3p
- mmu-miR-222-3p
- mmu-miR-335-3p
- mmu-miR-369-3p
